microRNA set: GAGGUAU
Species: Homo sapiens
Database: miEAA, miRBase Seed family mature

microRNAs (1):
hsa-miR-202-3p
